Organism: Homo sapiens
Source: DIANA-TarBase v9

Targets supported by ELISA, Immunofluorescence, Luciferase Reporter Assay, Western Blot, qPCR (1):
- IGF2 (insulin like growth factor 2)

Targets supported by HITS-CLIP (1):
- BCL2L1 (BCL2 like 1)

Targets supported by PAR-CLIP (94):
ARHGDIA, CAV1, DDA1, PPM1G, AKAP10, ROR2, PEDS1-UBE2V1, SCAF4, EIF4G1, CDK16, BCL9L, CKAP2, MFHAS1, TOMM70, U2AF2, LATS1, NUDT21, MED13L, NDOR1, ENSG00000260272, SMS, TMEM242, IRF9, FAM20B, JAZF1,
NUAK2, MGST3, PLXND1, PDIA6, PPP1R10, FOXM1, EGLN2, GCLC, CD4, CLN3, MT-ND4, CDT1, TTC9C, ZKSCAN8, NEURL4, DUSP1, SSR1, PQBP1, IGF2BP3, DEGS1, B3GNT9, SERTAD3, AGO2, RUSC1, CBLL1,
ITGA5, RLIM, HNRNPK, IRS1, PLPP2, ANKRD52, ZBTB37, THAP7, DYNLRB1, KLHL11, COPB1, NFE2L2, CSDE1, C5orf22, HDGF, YWHAB, MT-CYB, IP6K1, ADAMTS15, PTPN12, GPI, CEP85, ASXL1, SFSWAP, ATN1,
SMG7, ZNF12, TET2, TKT, DTNB, MICB, DAG1, CSF1, GLO1, FOXP2, FLOT1, POR, REST, GINS1, OGFR, PXDN, SETD1A, CSNK2A1, ZNF714

Targets supported by qPCR (5):
- TADA3 (transcriptional adaptor 3)
- CIBAR1 (CBY1 interacting BAR domain containing 1)
- BRD2 (bromodomain containing 2)
- TRIB1 (tribbles pseudokinase 1)
- JUNB (JunB proto-oncogene, AP-1 transcription factor subunit)

microRNA: hsa-miR-615-5p
